microRNA set: cellular response to thyroid hormone stimulus (GO:0097067)
Species: Rattus norvegicus
Database: miEAA, GO Annotations indirect mature

microRNAs (3):
rno-miR-27a-3p, rno-miR-193b-3p, rno-miR-434-3p
